Organism: Homo sapiens
Source: Enrichr library PFOCR Pathways 2023
Set type: genes read from a pathway figure of a published paper
Resource: https://pfocr.wikipathways.org/

Genes (9):
- ISG15 (ISG15 ubiquitin like modifier)
- JAK1 (Janus kinase 1)
- JAK2 (Janus kinase 2)
- STAT1 (signal transducer and activator of transcription 1)
- STAT2 (signal transducer and activator of transcription 2)
- STAT3 (signal transducer and activator of transcription 3)
- TBK1 (TANK binding kinase 1)
- TH (tyrosine hydroxylase)
- TRAF3 (TNF receptor associated factor 3)

Gene list: PMC3008185 F1
Study: PMC3008185
